# interstrand cross-link repair (GO:0036297)

Organism: Mus musculus
Source: miEAA, GO Annotations indirect mature

microRNAs (56):
- mmu-miR-10a-5p
- mmu-miR-10b-5p
- mmu-miR-1187
- mmu-miR-1195
- mmu-miR-1198-5p
- mmu-miR-1264-3p
- mmu-miR-181a-5p
- mmu-miR-181b-5p
- mmu-miR-181c-5p
- mmu-miR-181d-5p
- mmu-miR-1896
- mmu-miR-1b-3p
- mmu-miR-24-3p
- mmu-miR-297a-5p
- mmu-miR-297b-3p
- mmu-miR-297b-5p
- mmu-miR-297c-5p
- mmu-miR-3064-5p
- mmu-miR-3073a-5p
- mmu-miR-3085-3p
- mmu-miR-3089-5p
- mmu-miR-3110-5p
- mmu-miR-328-3p
- mmu-miR-329-3p
- mmu-miR-337-3p
- mmu-miR-339-5p
- mmu-miR-340-5p
- mmu-miR-362-3p
- mmu-miR-3961
- mmu-miR-451a
- mmu-miR-466a-3p
- mmu-miR-466a-5p
- mmu-miR-466d-3p
- mmu-miR-466d-5p
- mmu-miR-466e-3p
- mmu-miR-466e-5p
- mmu-miR-466i-3p
- mmu-miR-466i-5p
- mmu-miR-466k
- mmu-miR-466l-5p
- mmu-miR-466n-3p
- mmu-miR-466p-5p
- mmu-miR-467g
- mmu-miR-511-3p
- mmu-miR-5125
- mmu-miR-543-3p
- mmu-miR-582-3p
- mmu-miR-665-3p
- mmu-miR-669f-3p
- mmu-miR-669m-3p
- mmu-miR-694
- mmu-miR-706
- mmu-miR-743a-3p
- mmu-miR-743b-3p
- mmu-miR-758-3p
- mmu-miR-881-3p
